mitochondrial DNA metabolic process (GO:0032042)
Caenorhabditis elegans, WormEnrichr library GO Biological Process GeneRIF Predicted zscore

Set type: genes predicted for the term from their co-expression with genes already linked to it

Genes (200):
aat-5, ace-2, acs-17, acy-3, adah-1, akap-1, ampd-1, apa-2, atgp-1, azin-1, bam-2, bar-1, blmp-1, C14A4.12, C34F6.10, C44H9.5, C45G7.13, camt-1, catp-7, ccch-1, cdh-1, ceh-18, cpna-1, crim-1, cst-2,
daf-8, dapk-1, deb-1, dep-1, dip-2, dlk-1, dnbp-1, drh-2, eat-6, eef-1A.2, egl-10, egl-15, egl-19, egl-44, egl-8, epg-5, eps-8, F07A11.4, F07H5.5, F21D12.3, F28C1.3, F32B5.6, F32B5.7, F41C3.2, F46G10.2,
F47G3.1, F54D1.6, F55H12.3, F59E12.16, fbxl-1, fdgt-1, fln-2, frm-7, gap-1, gei-1, gfrl-1, gon-1, gon-2, hda-4, hif-1, hir-1, hlb-1, hlh-11, hlh-30, ifb-2, ifbp-1, ifo-1, itx-1, jph-1, K02F3.2,
K03A11.5, kcc-2, ketn-1, kin-2, kin-29, klf-1, klp-4, lat-2, lec-3, let-756, let-805, lev-10, lfe-2, lin-14, lin-17, lin-59, lpr-2, maph-1.1, math-26, mca-3, mef-2, mfsc-1, mig-38, mlt-7, mml-1,
mrp-1, mrp-2, myrf-2, ncr-1, ncs-2, ncx-2, nep-2, nhl-1, nhr-119, nhr-120, nhr-126, nhr-14, nhr-144, nhr-45, nhr-5, nhx-4, nkb-1, nlg-1, nog-1, nrfl-1, oac-46, olrn-1, pan-1, par-1, pat-12,
pat-2, pde-4, pde-6, pef-1, pes-7, pezo-1, pgp-10, pitp-1, plc-1, plc-2, ppm-2, prk-1, pry-1, ptp-1, ptp-3, ptr-8, R07E3.1, rbc-1, rig-6, rpm-1, rskn-2, saeg-1, sca-1, sek-1, shn-1,
sma-10, sma-5, sma-9, snf-3, srap-1, srlf-32, srr-4, sta-2, sup-37, T01E8.1, T12D8.9, T23F2.2, tat-2, tax-6, tbc-14, tep-1, toe-4, tom-1, tpa-1, tps-1, tub-2, twk-8, unc-116, unc-13, unc-36,
unc-44, unc-49, unc-53, unc-68, unc-73, unc-82, unc-83, unk-1, vab-10, vab-19, vhp-1, wdfy-3, wdr-62, xbx-5, Y15E3A.4, Y43E12A.2, Y70G10A.3, Y71G10AR.4, ZC190.4, ZC455.1, zfh-2, zfp-1, ZK470.2, zoo-1, ztf-17
